Organism: Homo sapiens
Source: Enrichr library DSigDB
Set type: genes related to a drug: targets, kinase assay hits, perturbation signatures and literature links
Resource: http://tanlab.ucdenver.edu/DSigDB/DSigDBv1.0/

Genes (11):
- AHR (aryl hydrocarbon receptor)
- AR (androgen receptor)
- CYP19A1 (cytochrome P450 family 19 subfamily A member 1)
- CYP1A2 (cytochrome P450 family 1 subfamily A member 2)
- CYP2C19 (cytochrome P450 family 2 subfamily C member 19)
- CYP2C8 (cytochrome P450 family 2 subfamily C member 8)
- CYP2C9 (cytochrome P450 family 2 subfamily C member 9)
- CYP2E1 (cytochrome P450 family 2 subfamily E member 1)
- CYP3A4 (cytochrome P450 family 3 subfamily A member 4)
- ESR1 (estrogen receptor 1)
- NFE2L2 (NFE2 like bZIP transcription factor 2)

Gene set: Bisphenol AF CTD 00005240
